Gene list: CNOT3
Species: Homo sapiens
Database: Enrichr library BioPlex 2017
Set type: proteins that physically interact with the named protein or belong to its complex
Resource: http://bioplex.hms.harvard.edu/

Genes (10):
CAPZA2 CNOT11 CNOT7 GADD45B MMP7 NANOS2 NCS1 RIBC1 TEX13A TOB1
